peroxisome biogenesis disorder 7A
Rattus norvegicus, Alliance of Genome Resources disease annotations

A Zellweger syndrome that has material basis in homozygous or compound heterozygous mutation in the PEX26 gene on chromosome 22q11.

Identifier: DOID:0080482
Synonyms: PBD7A; peroxisome biogenesis disorder 7A (Zellweger)
Parent terms: is a peroxisomal biogenesis disorder; is a Zellweger syndrome
Evidence codes: IEA electronic annotation

Associated genes (1):
- Pex26 (peroxisomal biogenesis factor 26): implicated via orthology, IEA based on PEX26 (Hsa)
